# MP_ABNORMAL_UROTHELIUM_MORPHOLOGY

Organism: Mus musculus
Source: MSigDB 2026.2.Mm, Mammalian Phenotype Ontology

any structural anomaly of the epithelial lining of the lumen of the organs of the urinary tract

Members (23):
Aga, Ahr, Asah1, Cab39l, Cldn4, Dlg1, Esr2, Fstl1, Gata5, Htr3a, Itgb4, Lamc2, Lmod1, Lpar6, Mocos, Olah, Ppt2, Scarb2, Sgpl1, Trp63, Upk1a, Upk2, Upk3a

Exact source: MP:0003630
